Organism: Mus musculus
Source: Enrichr library Allen Brain Atlas
Set type: genes expressed above or below the brain average in a brain structure
Resource: http://www.brain-map.org/

Up-regulated or higher (301):
Abcg2 Aco1 Adamts13 Adck5 Afap1l1 Afg1l Agmo Agpat2 Akap3 Aldob Alpk1 Alpk3 Ambp Angptl3 Ankrd1 Ankrd17 Ankrd39 Ap1m2 Arhgap4 Arhgap42 Arid5a Art3 Asb7 Aspm Astl
B3gnt8 Bach2 Bard1 Bbx Bpifa2 C11ORF91 C18ORF21 C1d C1ORF52 C3ORF67 C4ORF22 C5ORF45 C9ORF116 Ccl5 Ccnyl1 Cd109 Cd274 Cdc14b Ceacam20 Cenpo Cep170 Chd9 Chmp6 Chrne Clec12a
Clec1a Clec1b Clic3 Cnga1 Cnih2 Cog3 Col4a5 Colec10 Copz1 Crip1 Crybb3 Cspp1 Cst6 Cuzd1 CYP2C9 Cysltr2 Dcst1 Dcstamp Ddr2 Dedd Cr2 Dnajc19 Dock8 Dusp2 Dut
E4f1 Ebf2 Ebpl Ednra Eef1d Efna4 Elf3 Elovl7 Elp4 Epcam Eri1 Fam180a Fat4 Fer1l5 Fgf21 Fgf4 Fhit Fhod3 Figla Fscn2 Fshr Gabpa Gabrr1 Galnt7 Gata5
Gdpd4 Gemin6 Gfra2 Ghrl Gk2 Gpr141 Gpr19 Grk5 Gsx2 Guf1 Hadh Helt Hoxb4 Hs1bp3 Hspg2 Htr5a Igbp1 Il10 Il1a Il1rl2 Il20 Il36a Il6 Ints8 Iqcf1
Itgad Iyd Kank3 Kcng2 Kcng3 Kcnh6 Kcnk4 Kcnk9 KIAA0040 KIAA0825 KIAA2026 Klhl10 Knl1 Krt17 Lins1 Lipm Lmln Lmx1b Lrp4 Lrrc8b Lsm12 Ltbp1 Ltk Ly6d Ly9
Mamstr Man1a Map4k1 Mbd4 Mctp1 Mlana Morn5 Mrgprd Msl3 Mtm1 Mustn1 Myl9 Myo3a Naaladl2 Nectin3 Neil2 Neurog2 Nfkb2 Nhlh1 Nhp2 Noto Nr0b2 Nr1h4 Nsun3 Ntn4
Nudt15 Nup210l Nxph2 Ocel1 Odad2 Or10c1 OR1L6 Or4k5 Or52l1 Or56a4 OR7C1 OR7C2 OR8H1 Otos P2rx1 Pcdh18 Pcdha1 Pcdha2 Pex12 Pgap1 Pglyrp3 Pi4k2b Pigg Pilra Pjvk
Pla2g6 Plb1 Plch1 Plpp5 Pm20d2 Pnpla5 Ppp1r35 Ppp1r3d Ppwd1 Prc1 Prdm1 Prf1 Prkx Prpsap1 Psma8 Ptpmt1 R3hdml Rab8b Rac3 Ripk2 Ripor3 Rnase9 Rorc Rtn4ip1 Rxfp1
S100a4 S100a8 Scn3a Sec61b Sema4d Sh2d6 Sh2d7 Shc4 Skp2 Slc11a1 Slc12a1 Slc1a7 Slc22a6 Slc25a29 Slc25a34 Slc36a4 Slc38a5 Slc39a2 Slc3a2 Slc44a5 Slc9a3 Smad2 Smc4 Smpx Spef2
Srd5a2 Sun3 TAS2R13 Tbc1d12 Tbc1d21 Tbx22 Tceanc Tdrd6 Tdrd7 Tecrl Tent5d Tes Tfap2e Tff3 Tgds Ticam1 Tmem64 Tpd52 Tpo Trim10 Trim27 Trim31 Trp53 Tshr Ube2e3
Ube2u Ugt2a1 Umodl1 Unc45b Usp37 Usp43 Uxt Wdr45 Wif1 Wipf2 Wnt10b Wnt5a Ybey Zbtb1 Zbtb33 Zc4h2 Zdhhc11 Zfp639 Zfp786 Zfyve26 Zkscan14 ZNF444 ZNF502 ZNF595 ZNF778
Zscan21

Down-regulated or lower (300):
Abcb4, Abcg8, Abhd3, Acads, Acsm3, Acss3, Adamtsl4, Adgrv1, Aga, Amy2b, Angptl1, Ankmy1, Ap4b1, Apol6, Arl6ip6, Arrdc2, Arsk, Atp2a3, Atp6v1g3, Awat1, B3gnt5, Bbs10, Bcl7a, Birc7, Blzf1,
Bphl, C11ORF53, C11ORF63, C11ORF65, C11ORF88, C14ORF105, C14ORF159, C14ORF37, C16ORF74, C16ORF93, C17ORF67, C1ORF100, C1ORF198, C3ORF52, C6ORF211, C8ORF59, C8ORF82, C9ORF9, Ca7, Cachd1, Cad, Cpb1, Card9, CCDC169-SOHLH2, Ccdc54,
Ccpg1, Cd200r1, Cd70, Cd8b1, Cdh22, Cdkn2d, Cdv3, Cela2a, Cga, Chdh, Chrm2, Cldn16, Cldn18, Clip1, Cln6, Cndp2, Cnpy1, Crisp2, Csrp3, CXORF21, Cys1, Dbh, Dcn, DEFB116, Dele1,
Dnajc12, Dnm2, Dnm3, Dppa5a, Dse, Dsp, Eaf1, Efcab9, Epsti1, Etfrf1, Fam151b, Fbln1, Fbxl8, Fetub, Fhad1, Fkbp14, Foxd2, Foxi2, Fzd9, G6pc2, Ganc, Gcm1, Gdi2, Gfi1, Gfra4,
Ggh, Gk, Glrx3, Gmds, Gpld1, Gpx1, Greb1, H2bc7, Has3, Heca, Hes7, Hgsnat, Hipk4, Hmg20b, Hormad2, Htra2, Htra4, Hyal2, Ifnb1, Igf2bp2, Igf2bp3, Ikbkb, Il17f, Impg1, Inpp4b,
Iqcg, Iqub, Isl2, Itih2, Kcna7, Kctd18, Kera, Kif11, Kif20a, Klb, Klrg1, Klrg2, Kremen2, Krt27, Krt28, Lama1, Lax1, Lck, Lcn8, Lipk, LOC100130301, Lpxn, Lrriq4, Lsm14b, Ltb4r1,
Ly75, Lyrm1, Mab21l3, Macrod1, Mad2l1, Mageb18, Marchf10, Marchf2, Mark2, Mastl, Mettl6, Mmp11, Mmp15, Mmp19, Mrgprf, Mrpl39, Mrps35, Ms4a5, Mtus1, Mybl2, Mybph, Naga, Ndst4, Nif3l1, Nipsnap3a,
Nkapl, Nkpd1, Nmrk1, Nox3, Npb, Nphs1, Nsun7, Nup37, Ocm, Or4c3, Or51e1, OR51T1, Osmr, P2ry1, P2ry2, Pappa, Paqr4, Pard6a, Pcdhb3, Pcnp, Pctp, Pde6b, Pdk3, Phf10, Plekhg4,
Plk1, Pnma3, Pnpla3, Pole2, Pou2af1, Pou4f1, Ppcs, Ppp1r14d, Ppp4r1, Prodh2, Ptafr, Pts, Pttg1, Pus10, Pxk, Qprt, Rab30, Rab7b, Rad9b, Rapgef3, Rarres1, Rassf5, Rcan3, Reep6, Rfx6,
Rhbdf2, Rit1, Rnase6, Romo1, Rps13, Rtp1, Rxrb, Sars1, Sash3, Scara5, Cd36, Septin6, Serpina9, Sftpd, Sgms2, Sgo1, Shkbp1, Siah3, Sigmar1, Slc23a1, Slc27a3, Slc30a8, Slc39a8, Slc66a2, Slc7a6,
Sncg, Snx31, Snx7, Sox11, Sox21, Spink5, Spint1, Spire2, Spsb2, Spz1, Ssbp1, Stard9, Stk31, Tac1, Taok3, Tas2r139, Tas2r146-ps1, Tbc1d16, Tbrg4, Tex2, Tll1, Tln2, Tmc3, Tmem139, Tmie,
Tnks, Tnnt3, Topbp1, Tppp2, Trdmt1, Trim26, Trim55, Ttc34, Txnl4a, Ube2d2a, Ube2r2, Ube2w, Ush1c, Ush2a, Utp11, Uts2r, Vsx1, Washc4, Wdr86, Zfp112, Zfp322a, Zfp91, ZNF35, ZNF764, ZNF777

Set: mantle zone of the IG
